protein deneddylation
Nakaseomyces glabratus CBS 138, Gene Ontology annotations

The removal of a ubiquitin-like protein of the NEDD8 type from a protein.

Identifier: GO:0000338
Parent terms: is a protein modification by small protein removal
Aspect: biological process
Evidence codes: IEA electronic annotation

Genes annotated directly (1):
- CAGL0C04609g: acts upstream of or within, IEA
